GO term: regulation of dopamine metabolic process
Species: Canis lupus familiaris
Database: Gene Ontology annotations
Description: Any process that modulates the frequency, rate or extent of the chemical reactions and pathways involving dopamine.
Identifier: GO:0042053
Synonyms: regulation of dopamine metabolism
Parent terms: is a regulation of catecholamine metabolic process
Regulates: regulates dopamine metabolic process
Child terms with annotated genes: positive regulation of dopamine metabolic process (1)
Aspect: biological process
Evidence codes: IEA electronic annotation; ISS sequence or structural similarity

Genes annotated directly (2):
- HTR1A (5-hydroxytryptamine receptor 1A): involved in, ISS
- PRKN (parkin RBR E3 ubiquitin protein ligase): involved in, IEA

Further genes annotated to more specific terms (1):
- HPRT1 (hypoxanthine phosphoribosyltransferase 1)
